Transcription factor: ZBTB38 (zinc finger and BTB domain containing 38)
Species: Homo sapiens
Database: ChEA3, GTEx co-expression library
Content: the 300 genes whose expression follows the factor's most closely across GTEx samples

Co-expressed genes (300):
ICE1, ZNF322, ZNF501, MED1, YY2, COA7, PCDHGB4, PCDHGA11, RIOK2, ZSCAN20, ZSCAN21, BAZ1B, ZNF84, ALKBH8, THAP1, PCDHGA7, LRP12, GUSBP5, TRIM32, CHAMP1, RHBDD1, PURA, KIRREL1, RAD1, RAB3GAP1,
YTHDF3, DNAJC13, METTL15, APOOL, GAS6-DT, HOXC8, CASP8AP2, MTX3, SRFBP1, ZNF805, IPO7, UTP23, TNPO1, PCDHGB3, MBTPS2, POLK, CALU, TRMT5, ZNF70, ALG11, ZNF644, ZCCHC4, EMC1, PCDHGB8P, PRIMPOL,
CEBPZ, DHX29, SACS, POLR1F, EPRS1, ERCC4, POLR3D, MTREX, MTDH, RNASEH1, ZZZ3, ZNF354C, ESF1, ANKRD28, PCGF6, SHQ1, EIF2S1, KLHL20, EIF2AK4, CDC73, PHAX, ARL14EP, HMGN3-AS1, PTCD2, RDH14,
DNAAF10, QNG1, DNAJC24, MCPH1, USP9X, USP34, TRAM2, COPS2, HYCC1, NUFIP1, ZNF623, ADAMTS6, SEC23A, ZEB1, PRR16, AP4E1, CHML, IGF2R, ASCC3, ZNF146, ZNF573, HCG11, ZNF518B, FBXO22, BPNT2,
EDA2R, UBE3A, RPF2, REV3L, ZNF197, EEF1AKMT1, SETD7, RAD50, TSR1, CDV3, ZNF283, ATF1, POMK, HOXC10, JRKL, KRR1, ZNF239, RBM27, ITGB1, FAT4, PHF20, OGFOD1, SUCLG2-DT, KLHL27, RRP15,
ZNF221, ZNF639, HOXA10-AS, CDC5L, ZC3H7A, TRIM44, NANP, EIF3A, SDAD1, AIMP1, ZNF570, ZNF790, DHX33, ZNF485, PTPN14, ANAPC10, TRIAP1, SDAD1P1, LARS1, ULBP1, FERRY3, LYSMD3, PCDH18, TMX3, WDCP,
TIMM23B, PEX12, POLR1A, BRIX1, PCDHGA8, GPR176, PCDHGA4, RRAS2, LATS2, NAF1, MORC2, ARSJ, UBE3C, DCBLD2, VGLL3, TSTD3P, ZNF891, HMGN4, EIF2S2, RECQL, SYNJ2BP, WDR3, PANX1, TARS1, IARS1,
COPS8, CSDE1, BFAR, CWC27, VIRMA, C6orf120, ANAPC1, LLPH, MAK16, AGPS, ZNF778, UTP25, GTF2H1, CDC42EP3, ABCE1, SP2-AS1, UTP20, ARID5B, DPH3, PYROXD1, TAF5L, STAG1, VEZF1, VASN, GTPBP4,
CWC22, ZNF670-ZNF695, ZNF614, EFR3A, THRAP3, SOCS5, SENP8, AZI2, GPX8, ABCF2, UBXN2A, LINC00619, GEMIN5, ZNF565, POGLUT2, DSEL, GPATCH4, ZKSCAN8P1, TMEM9B-AS1, FN1, CRK, LINC01204, UFSP1, TRMT61B, ZRANB3,
PCDHGA6, YME1L1, LINC00449, PALM2AKAP2, ASNSD1, ZBTB2, ZNF148, PRKDC, HEATR1, ASXL2, CPSF2, PGBD4, GART, TXNRD1, MTERF3, SMG1P6, BYSL, NAA15, PLAC1, ERCC8, ADAM9, YAE1, ZSCAN23, WBP4, SMG8,
ZNF507, TAF1A, DNAJC21, FASTKD2, MTRR, ZNF79, TWNK, URB2, RAB30-DT, ZNF527, ITPRIPL2, COL5A2, NIFK, UBFD1, UTP14C, CHM, MDM2, METTL16, RSL1D1, USP14, ZNF234, ZNF225, CITED2, STXBP4, BMI1,
GBE1, ZNF383, GEMIN6, METTL2A, ABRAXAS1, LUADT1, PET117, FAP, PAIP1, ATG5, LIMS1, MBNL1, UBR1, SLC7A6OS, TWSG1, RRS1, FTO, KPNA3, METTL13, LNCTAM34A, SBF2, RASSF8, PARS2, DDX19A, NECTIN3
